GOBP_MACROPHAGE_COLONY_STIMULATING_FACTOR_SIGNALING_PATHWAY
Mus musculus, MSigDB 2026.2.Mm, GO biological process

macrophage colony-stimulating factor signaling pathway

Exact source: GO:0038145

Members (6):
Csf1, Csf1r, Dok1, Ptpn2, Stap1, Trem2
